# LOC100129550

Organism: Homo sapiens
Source: miEAA, NPInter precursor

microRNAs (5):
- hsa-mir-107
- hsa-mir-6838
- hsa-mir-320a
- hsa-mir-196a-2
- hsa-mir-98
